response to vitamin B1
Rattus norvegicus, Gene Ontology annotations

Any process that results in a change in state or activity of a cell or an organism (in terms of movement, secretion, enzyme production, gene expression, etc.) as a result of a vitamin B1 stimulus.

Identifier: GO:0010266
Synonyms: response to thiamin; response to thiamine
Parent terms: is a response to vitamin; is a response to alcohol; is a response to nitrogen compound
Child terms with annotated genes: cellular response to vitamin B1 (1)
Aspect: biological process
Evidence codes: IEP expression pattern

Genes annotated directly (2):
- Alad (aminolevulinate dehydratase): involved in, IEP PMID:20088549
- Tspo (translocator protein): involved in, IEP PMID:10517697

Further genes annotated to more specific terms (1):
Mdm2
